hypochromic anemia
Homo sapiens, Harmonizome dataset HPO Gene-Disease Associations

Link: http://compbio.charite.de/hpoweb/showterm?id=HP:0001931
Set type: phenotype
Association: gene-phenotype associations by mapping disease genes to disease phenotypes
Measurement: association by data aggregation

Genes (16):
- PUS1 (pseudouridine synthase 1)
- CASP10 (caspase 10)
- WAS (WASP actin nucleation promoting factor)
- HBA2 (hemoglobin subunit alpha 2)
- TF (transferrin)
- LCRB
- IRX5 (iroquois homeobox 5)
- ABCB7 (ATP binding cassette subfamily B member 7)
- ATRX (ATRX chromatin remodeler)
- HBA1 (hemoglobin subunit alpha 1)
- FAS (Fas cell surface death receptor)
- ALAS2 (5'-aminolevulinate synthase 2)
- HBB (hemoglobin subunit beta)
- STK11 (serine/threonine kinase 11)
- TMPRSS6 (transmembrane serine protease 6)
- FASLG (Fas ligand)
